Organism: Mus musculus
Source: miEAA, GO Annotations indirect mature

microRNAs (80):
mmu-miR-1943-5p mmu-miR-124-3p mmu-miR-466m-3p mmu-miR-340-5p mmu-miR-466o-3p mmu-miR-3059-5p mmu-miR-686 mmu-miR-216b-5p mmu-miR-448-5p mmu-miR-466l-5p mmu-miR-758-3p mmu-miR-3085-3p mmu-miR-466d-3p mmu-miR-1192 mmu-miR-5135 mmu-miR-31-5p mmu-miR-342-5p mmu-miR-466k mmu-miR-691 mmu-miR-34a-5p mmu-miR-181c-5p mmu-miR-181a-5p mmu-miR-669m-3p mmu-miR-3089-5p mmu-miR-494-3p
mmu-miR-370-3p mmu-miR-466d-5p mmu-miR-467g mmu-miR-145a-5p mmu-miR-377-3p mmu-miR-185-5p mmu-miR-3470a mmu-miR-186-5p mmu-miR-466e-3p mmu-miR-875-5p mmu-miR-466i-5p mmu-miR-470-5p mmu-miR-448-3p mmu-miR-181b-5p mmu-miR-466a-3p mmu-miR-466n-3p mmu-miR-329-3p mmu-miR-1958 mmu-miR-5098 mmu-miR-337-3p mmu-miR-324-3p mmu-miR-3065-5p mmu-miR-467f mmu-miR-17-5p mmu-miR-374c-5p
mmu-miR-669j mmu-miR-181d-5p mmu-miR-297b-3p mmu-miR-1950 mmu-miR-466i-3p mmu-miR-882 mmu-miR-3064-5p mmu-miR-9-5p mmu-miR-139-5p mmu-miR-3473a mmu-miR-23a-3p mmu-miR-669i mmu-miR-1930-5p mmu-miR-342-3p mmu-miR-26a-5p mmu-miR-568 mmu-miR-669f-3p mmu-miR-20a-5p mmu-miR-495-3p mmu-miR-338-3p mmu-miR-466f-3p mmu-miR-376c-3p mmu-miR-1948-3p mmu-miR-155-5p mmu-miR-425-5p
mmu-miR-23b-3p mmu-miR-3087-3p mmu-miR-362-3p mmu-miR-1195 mmu-miR-1912-3p

microRNA set: regulation of smoothened signaling pathway (GO:0008589)
